# YAF9

Organism: Saccharomyces cerevisiae
Source: YeastEnrichr library PPI Hubs BioGRID 2018
Set type: interaction partners of the named gene

Genes (85):
ACT1, AIMP2, APE1, ARP4, BDF1, BIK1, CCDC92, CCR4, CDC12, CDC3, CKS1, CMR1, CNM67, COY1, CRM1, DHH1, EAF1, EAF3, EAF5, EAF6, EAF7, END3, EPL1, ERP5, ERP6,
ESA1, FRT1, GCN4, GTA1, H3F3A, HDA2, HHT1, HHT2, HTZ1, IKI3, INH1, ITC1, IVY1, KEL2, LAM4, LNP1, MDM1, MGE1, MPS2, MPT5, MYO1, NAB2, NNF2, NUM1, NUP57,
PIL1, RCK1, RPI1, RTG3, RVB1, RVB2, SAP185, SHE9, SMY1, SNF7, SPC110, SPC19, SPT10, SSB1, SSB2, STE4, STV1, SWC3, SWC4, SWC5, SWC7, SWR1, TIP20, TRA1, TSC11,
TUP1, VPS60, VPS71, VPS72, YAF9, YET1, YLR031W, YNG2, YPL216W, ZIP1
